Organism: Homo sapiens
Source: Harmonizome dataset COSMIC Cell Line Gene CNV Profiles
Set type: cell line
Association: gene-cell line associations by copy number variation of gene across cell lines
Measurement: copy number variation by microarray

Low copy number (4):
- DOCK4 (dedicator of cytokinesis 4)
- TRGV3 (T cell receptor gamma variable 3)
- IFNA1 (interferon alpha 1)
- IFNE (interferon epsilon)

Set: CAL-29
cell line derived from urinary_tract (Cancer Cell Line Encyclopedia)
